microRNA set: tricuspid valve morphogenesis (GO:0003186)
Species: Mus musculus
Database: miEAA, GO Annotations indirect mature

microRNAs (17):
- mmu-miR-15a-5p
- mmu-miR-503-5p
- mmu-miR-27a-3p
- mmu-miR-17-5p
- mmu-miR-196a-5p
- mmu-miR-324-3p
- mmu-let-7b-5p
- mmu-miR-20a-5p
- mmu-miR-9-5p
- mmu-miR-93-5p
- mmu-miR-26a-5p
- mmu-miR-122-5p
- mmu-miR-340-5p
- mmu-miR-425-5p
- mmu-miR-370-3p
- mmu-miR-106a-5p
- mmu-miR-196b-5p
